Pbrm1 (polybromo 1) (part 1 of 4)
Mus musculus, TFLink, small- and large-scale evidence

Targets (11376):
Eef1a1, H60b, Krt18, Arid3a, Dlgap1, Cul7, Arl5a, Mtcp1, Efna2, Pih1d1, Nuf2, Dctd, Phrf1, Sirt2, Arl10, Carinh, Ly6g2, Cbx1, Scp2, Catsper2, Usp27x, Slc46a3, Ireb2, Calm1, Smg8,
Gpsm1, Il17rb, Cdkl3, Acad8, Herc1, Zfp971, Kank4, Spats2l, Klf10, Cept1, Eif2d, Hdlbp, Eif3i, Cltc, Jmy, Samd13, Pou2f1, Mgmt, Lctl, Eif3c, Faim, Stxbp5, Tcof1, Arpc1b, Ctso,
Qser1, Kif2c, Dhfr, Cyp17a1, Tia1, Vil1, Trpm4, Pabpc1l, Avl9, Tpt1, Dclre1c, Zfp746, Foxd2, Map3k20, Pin4, Srsf4, Nme6, Higd2a, Gatd3a, Stpg2, Dapp1, Kat2b, Hdac7, Itga9, Fos,
Proca1, Impact, Zzz3, Slc66a3, Coa4, Rpl23a, Oat, Rab21, Nsrp1, Scap, Mier1, Eif1, Wdr55, Mkrn2, Parp14, Gm9945, Zswim9, Serinc5, Klhl15, Fchsd1, Micos13, Plxdc1, Zdhhc7, Usp35, Rnf145,
H3c2, Cdipt, Ift56, Msto1, Zswim7, Alpi, Ddr1, Nek3, Alas1, Ifit1bl1, Arid3b, Tcirg1, Zfp951, Catspere2, Sco2, Phospho1, Smpd5, Zfp512b, Hsd17b10, Cdc25b, Ccnb2, Cul4b, Ces2e, Rttn, Etfbkmt,
Cfap69, Rab15, Pdap1, Cyb5a, Asf1a, Bmp8a, Nars2, Lrrc49, Usp47, Kctd7, Gpd2, Ptcd3, Carf, Gstcd, Xpnpep3, Pkig, Slc1a5, Bnip2, Acadsb, Kdm4a, Mogs, Epc1, Spon1, Mrpl39, Atp5mc1,
Psme3ip1, Cenpm, Ndufa9, Bcor, Dhrs4, 2310022A10Rik, Baiap2l1, Tchp, Tbpl1, Rnd1, Cflar, Lmbrd1, Eva1b, Arhgef38, Gadd45b, Abca8b, Ldhb, Flt3l, Slc25a45, Fbxo38, Etf1, Scmh1, Crkl, Samd1, Myof,
Kctd19, Tstd2, Lyz1, Tpst2, Mnat1, Jmjd4, Hibch, Fbxo9, Rassf10, Pla2g12b, Dhx34, Emid1, Atg5, Ccdc25, Ttll6, Chad, Ccdc148, Rpl7, Pls1, Gpatch3, Mrpl1, Faah, Ablim2, Kcnc3, Isl2,
Mfsd2a, Usp19, D5Ertd579e, Chrd, Ppfibp2, Clrn3, Tulp2, Gas2l3, Rbmx, Fabp12, Ppif, Dffb, Tmem169, Mal2, Pan2, Ccl25, Foxk2, Rufy1, Brme1, Psme1, Slc6a4, Camsap2, Uqcc6, Nudt3, Hmbox1,
Emc8, Gna12, Tceanc2, Zfand2a, Dnajc24, Ccdc93, Ttf2, Xrcc6, Cxxc5, Dedd, Rxrb, Acad9, Ubfd1, 2510039O18Rik, Zfp639, Adh5, Sema3a, Tmem80, Nfx1, Bbs5, P2rx5, Lsr, Slc31a2, H13, Cog2,
Chka, Mrpl24, Cyb561d2, Pard6b, Wars2, Ap4s1, Atp2b4, Pld3, Setd1a, Mpzl1, Bnip5, Wwc2, Tmem18, Anapc1, Snapc2, Mgst1, Exosc9, Zfp27, Zfp91, Vmn1r4, Zfp451, Nuak2, Amer3, Samtor, Ankrd16,
Stat5b, Ddx46, Zfp768, Zfp661, B4galt7, Lipe, Mlec, Tfec, Gamt, Cracr2a, 1810065E05Rik, Ankrd13c, Prkdc, Btg2, Tank, Ivns1abp, Lmo2, Gm5475, Exo1, Srrm1, Sugp2, Ercc1, Fam193a, Haus1, Armc9,
Dhrs7b, Plin5, Zfand2b, Tmem232, Hspa13, Psd3, Dmpk, Gm28051, Rps18, Nap1l3, Tor2a, Nr2f6, Rassf6, Kif17, Pdss1, Rrp15, Tmem39a, Bfar, Slc10a5, Rsad1, Erc1, Lnpep, Nr1h3, Casd1, Aven,
Cdc26, Adora2b, Izumo4, Zbtb43, Fam227a, Synpo2l, Slc27a3, Coro6, Oaz1, Scaf1, Gcc2, Bace2, Fam222b, Icmt, Trip13, D630039A03Rik, Vmac, Smim33, Ndufb6, Rps6ka1, Hps4, Pelo, Ipo4, H2ac12, Adnp2,
Praf2, Zfp326, Cfap61, Hhex, Kmt2e, Olfm3, Cimip5, Gm20517, Fgg, Map7, Fbxo11, Sbno2, Cmc4, Urgcp, Hras, Lats2, Rbm15, Abcg8, Zwilch, Eef2, Rap2a, Mtx3, Mrpl34, Ppat, Smad6,
Sema5b, Uso1, Slc35f5, Zmat2, Naga, Matr3, Mup3, E2f8, Hrh3, Ctdsp2, Ppih, Lrp12, Zfp385a, Pycr3, Sft2d1, Cnn3, Nmral1, Rhod, Ccdc15, Sh2d3c, Xtbd1, Gm38303, Pgrmc2, Pole2, Ccdc117,
Rala, Zfp37, Arf4, Disp1, Hikeshi, Pbk, Rtn4, Skp1, Rhbdl2, Gad2, Enox2, Slc23a1, Fzd4, Smchd1, Prok1, Samd4, Boll, Coa5, Tnpo3, Ndufs6, Cfap77, Maea, Cacul1, Sclt1, Cit,
Catsperd, Synj1, Marchf9, Adamts15, Il17rc, Ankrd44, Lrif1, Mrto4, Nynrin, Rnf126, Mrs2, Katnip, Zfp655, Slpi, Ap3s2, Fbxl17, Fcf1, 1810049J17Rik, Mro, Cnot7, Dnaja2, Iba57, Ttc9, Abcd3, Psat1,
Kdm1b, Smim13, Palmd, Spef1l, Rtca, Adam10, Actl6a, Rwdd3, Cyp2u1, Ccnl2, Cpne2, Atp5pf, Naf1, Zfp90, Gabarap, Polr2k, Gm13275, Herpud1, Rnd2, Zscan22, Plgrkt, Zfp942, Uqcc3, Zkscan3, Etv6,
Nxf1, Ncoa5, H2bc3, Pdia6, Lemd2, Tuba4a, Abca8a, Dnajc14, Zfp292, Alkbh7, Cblc, Uqcc1, Pus3, Ado, Ctr9, Rims3, Nrg4, Bag3, Foxi3, Hnrnpa0, Anp32e, Ctns, Flot1, Gm20458, Naa10,
Fabp5, Baat, Hao1, Tzmp1, S100b, Dnajc7, R3hcc1, Gsap, Dhrs13, Brd9, Patj, Degs2, Cd55b, Susd4, Flywch2, Plekhh3, Ttc9c, Dzip1, Fastkd3, Rad9a, Mecp2, Tep1, Phf21b, Vcf2, Ppm1d,
Kif11, Glod4, Rbm4, Ppp2r5a, Ehf, Abcc1, Txndc17, Jade2, Amfr, Timm17b, Grin3b, Fnbp4, St3gal4, Cry2, Smim24, Atg4c, Rsrp1, Igf2, Phldb1, Lrrc36, Hnrnpm, Fibin, Faf1, Klhl18, Marveld2,
Endov, Capn2, Kmo, Kif26b, Tbc1d14, Mppe1, Derl1, Sars2, Rbm38, Slc25a48, Gask1b, Celsr2, Lgi4, H2-T3, Map3k12, Cul1, Slc25a15, Tpm2, Fgl2, D330020A13Rik, Dele1, Pnliprp2, Ngly1, Pik3r4, Pias4,
Gale, Abhd6, Setdb2, E030030I06Rik, Yif1a, Cdr2l, Mta2, Cxadr, Fam171a1, Kxd1, Slc15a5, Pou4f1, Tex264, Zdhhc16, Dnajc3, Vars1, Rrm2b, Hmgn1, Bpnt2, Lhb, Slc2a7, Ptbp2, Ubp1, Pdlim2, Snapin,
Cacnb1, Pak6, Gon7, Rhot2, Ndufb3, Apba1, Tnk1, Ddx59, Gtpbp10, Sypl2, Slc26a8, Gprc5c, Ift70b, E2f2, Dctn3, Kdm6b, Smyd4, Zfp386, Rom1, Ect2, Mafa, Anks3, Mup21, Ralgapa2, H2ac4,
Txnip, Zfp457, Tymp, Dipk1a, Bst2, Farp2, Akap17b, Gfer, B3gnt5, Dnajc28, Nampt, Mkks, Lsm4, Agpat3, Atp6v1f, Ubald2, Man1c1, Sp3, Nfkb1, Dip2a, Dido1, Fmo2, Cyb5d2, Fcho1, Pdzd11,
Bhlhe41, Nagk, Jmjd6, Dlg5, Irak1bp1, Foxa2, Acadl, Golga4, Med30, Ubr4, Poldip2, Rgs12, Dcbld2, Mex3b, Tpd52l2, Jag1, Psmc3ip, C2cd2l, Slc14a1, Eif4g2, Proz, 4930524J08Rik, Ttc8, Cdkn1a, Ppp1r12b,
Tm4sf20, Slc36a1, Zmiz1, Rab11b, Nabp2, Styk1, Polr1a, Trpm6, Pola2, Trip4, Hax1, Fam3a, Spmip7, Kdelr2, Cldn12, Mtnd4l, Cox5a, Pon2, Syt3, Wdr1, Uros, Ncoa7, Exog, Six5, Cmtm6,
Pxmp2, Ric8a, Ly6e, Top3a, Glod5, Septin7, Zbtb38, Tecr, Tubgcp2, Eef1akmt1, Gskip, Mup18, Blnk, Med18, Inpp5k, Rdh13, Dact2, Ocln, Cep89, Qsox1, Esr1, Mtfp1, Cd81, Atp5mj, Mapkapk2,
Gpt, Sin3b, Tmem208, Fxn, Rsl1d1, Clasp2, Samhd1, Ccl9, Sema6c, Etaa1, Dab1, Kansl1, Slc45a4, Palb2, Tulp4, Hyls1, Ly75, Npdc1, Gbp5, Nipsnap3b, Tmem60, Pimreg, Crlf2, Sdha, Tmem117,
Grb2, Plcb4, Sarm1, Pyroxd2, Fam98a, Rbmx2, Chm, Ppp1r1b, Zfp933, Thnsl1, Wfikkn1, Bcl2l13, Sh3gl2, Castor1, Apoc3, Ndrg1, Srrm3, Lsm10, Dram1, Rhog, Hspa1a, Eml3, F5, Mep1b, Acot1,
Irak1, Neil1, Rbm15b, Morn5, Gng12, Sfpq, Golgb1, Mgst3, Cfap20dc, Tmem63a, Abcc10, Socs1, Hsd11b2, Impa2, F8a, Mcrip2, AU040320, Akap8, Etnk1, Pef1, Cep350, Arhgap11a, Klhdc10, Dpf1, Ahctf1,
Pid1, Zng1, Entr1, D930048N14Rik, Rims2, Ccdc92, Sucla2, Rbbp9, Mterf3, Cyp2e1, Rbbp5, Med1, Ackr3, S100a5, Abtb2, Ankrd13d, Atp5pd, Lrch3, Frmd4b, E2f1, Oas3, Traf4, Pipox, Elapor1, Rab3gap2,
Ncapg, Ppp2r3a, Nav2, Glmn, Vamp2, Ticam1, Chchd5, Lrrfip1, Pcolce, Gbp8, Nab1, Zscan20, Anapc11, Dhodh, Tpst1, Unk, Txndc11, Helz2, Galk1, Incenp, 4931422A03Rik, Ppp1r21, Mafg, Hsd17b12, Rimkla,
Ascc3, Lrrc27, Rpp40, Mrfap1, Chadl, Tti1, Afg3l2, Ccsap, Ccdc86, Fau, Cnbp, Gm20449, Lztfl1, Fuz, Rnf121, Tpp1, Rab9, Edar, Rwdd2b, Cdca4, Morn1, Mrps18c, Zmym5, Zbtb21, Ubn1,
Gm10941, Tex22, Pdcd6ip, Ndufb2, Pex11b, Rad17, Acvr2a, Lfng, Esyt2, Prep, Hells, Cox5b-ps, Xrn1, Utp3, Kat7, Tmem39b, Brk1, Necab2, Atat1, Sel1l3, Cdc42se1, Ncoa4, Slco2a1, Mypop, Fbxl12,
Mvk, Zfp369, Dnase1l1, Aste1, Mical2, Ccdc14, Arhgap20, Snu13, Txndc5, Agrp, Cct2, Zbtb37, Nbr1, Rangrf, Nudt17, Pigc, Slc3a2, Slc43a1, Timm23, 1110004F10Rik, Wipf3, Gng2, Card19, Spryd4, Pafah1b3,
Eif1b, Bbs12, Slc5a3, Mrps14, Fosb, Trpc4ap, Dynlt1, Rpl21, Depdc1a, Kbtbd12, Eif3f, Fiz1, Dyrk3, Ufl1, Nudt9, Slc35d1, C1qtnf2, Sptbn1, Ttk, Dxo, Sorbs2, Prrg4, Dip2b, Stard9, Cdyl,
Cpeb3, Grb7, Ccdc66, Adsl, Prpf19, Noc3l, Dlat, Scai, Glipr1, Spred3, Vapa, Aqp3, Il1rn, Npm1, Pafah1b1, Hus1, Rbpj, Paqr8, Pink1, B3gnt2, Senp7, Pgap3, Txn2, Iqsec1, Tpx2,
H2ac18, H2-DMa, Fndc4, Gpank1, Zfp395, Mettl18, Rasl10a, Bccip, Sema6a, Jmjd1c, Cox8a, Sco1, Gtf2f2, Cpne8, Cops8, Ccdc85b, Cables1, Smim12, Nudt4, Phtf1, Gm29394, Ric8b, Zbtb41, Wasf2, Prxl2a,
Inka1, F3, Nsun5, Aqp1, Mgarp, Urm1, Plekhm3, Thoc3, Dynlt3, Fam234b, Dus3l, Isy1, Eif2ak1, Nmnat3, Zfp276, Tk1, Atg9a, Atp5f1d, Casp2, Cabp2, Arhgap12, Pop4, Odc1, H2-T10, Tmem141,
Plxna1, Mrpl28, Nop58, Trim7, Tdrkh, Zdhhc14, Cfap210, Gulo, Nova1, Smim30, Kbtbd11, Mllt11, Hectd1, Phf23, Taco1, Sfxn3, Ehd4, Ccdc91, Mrpl13, Gpld1, Kif22, Pmp22, Pfkfb2, Msi2, Atpaf2,
Tbc1d5, Gm12258, Arsa, Ctu2, Decr2, Mis18bp1, Hivep1, Elmo1, H2-T24, Ube2v2, Zbtb5, Rhof, Hilpda, Diablo, Spns2, Gmfb, Krr1, Pwwp3a, Tppp, Igtp, Mup6, Nyap1, Zfp984, Map2k6, N4bp2l2,
Sf3b2, Ctsd, Tet3, Ppwd1, Snx21, Rita1, Preb, Batf2, Senp6, Arsk, Tubb4b, Abraxas2, Crtc2, Keg1, Kcns3, Pigb, Zcchc8, Trappc1, Ubr1, Lsm11, Xk, Arl13b, E2f6, Jade1, Tab2,
Ptgdr, Sub1, Rasgef1c, Hddc3, Rab13, Vwa7, Septin1, Zbtb11, Nemp1, Lman2, Rpl41, Nrg2, Maco1, Pi4kb, Cggbp1, Elovl6, Elf3, Slc36a4, Srebf2, Ccm2, Naa40, Fbxo10, Med8, Ugt3a2, Tmem192,
Ttc34, Mmp19, Pomk, Fbxo31, Syce2, 9530068E07Rik, Oplah, Bloc1s3, Recql4, Sord, Klhl13, Megf6, Ssc4d, Sh2b1, Rassf4, Clip2, Trim28, Ptpra, Nfkbid, Klhl7, Fkbp15, Aaas, Tgs1, Unc93b1, Mgat3,
Arl4c, Ints12, Rad51d, Tmcc1, Rin2, Rgs2, Prkar1b, Donson, Rpain, Arhgap28, Efcab9, Igbp1, Tctn3, Setd5, Mccc1, Zbtb14, Gas2l1, Nudt5, Tgfbi, Mid2, Mpc1, Tubb5, Ciao2b, Homer3, Lpin3,
Nt5m, Polr2c, Tnfrsf9, Wbp4, Plcb3, Ndufc1, Sall4, Kdf1, Brix1, Plin3, Nox4, Ggps1, Rrp8, Chdh, Larp1b, Tmem266, Fam20b, Romo1, Med13, Smarcc1, Cxcr4, Map3k8, Sdcbp, Plk2, Ablim3,
Atp5f1a, Myh9, Rtl5, Cish, Gbp2, Adcy9, Rhbdl3, Mfap1b, Sec23b, Pecam1, Sh3bp2, Zdhhc23, Mapk4, Tra2b, S100a10, Smo, Dusp9, Vps72, Pakap, Ptges3, Afdn, 2810408A11Rik, Mrpl17, Calm3, Wdr31,
Dhtkd1, Spata13, Pabpc1, Dcaf6, Prrg2, Lonp2, Cubn, Foxred1, Celf2, Slc39a9, Cask, Eif5, Ubl4a, 9130230L23Rik, Gm28047, Aplp2, Anp32b, Plaat5, Cenpo, Epha7, Pih1d2, Wasf1, Gata4, Capza1, Arhgap35,
Vash1, Rpl7a, Znrf3, Strn, Mgat4c, Mapk1ip1l, Actr8, Zbtb12, Atox1, Arhgap42, Hsf1, Pgpep1, Sh3bp5, Cd320, Rpl29, Tmem9, Nsmce4a, Sec31a, Ehd3, Zfp423, Yjefn3, Rmnd1, Gpsm2, Pgap1, Nup88,
Sgcb, Aldh3b1, Rnf138, Wif1, Chtop, Canx, Htatip2, Wdr45b, Brms1l, Pan3, Kdm6a, Ca13, Pigp, Msl2, Rmnd5b, Fance, Kifc3, Cttnbp2nl, Ppil2, Cox14, Nectin2, Svbp, Zbtb49, Setd1b, Ano6,
Cyb5b, Map1s, Pcnx1, Tshz2, Gtpbp8, Zc3h12c, Ctbs, Thap7, Vopp1, Trappc2, Ddx23, Zfp422, Txndc16, Taf1b, Cnih1, Ptpn21, Aup1, Atp6v0b, Myo1b, Casp3, Supt7l, Polr2m, Pum3, Mysm1, Tecpr1,
Pknox1, Slc2a2, 2810021J22Rik, Ttf1, Leprot, Mlkl, Rpl18, Hpd, Zyx, Tsen54, Myo18a, Smim10l1, Qtman, Psmd12, Bhmt2, Haghl, Dctn4, Rap1a, Slc17a1, Dpf2, Orc6, Taf4, Srp72, Vdac2, Hsph1,
Irf2, Pnpla7, Tmem181a, Slc38a10, Gabpb2, Nup85, Ing2, Rps5, Pbdc1, Dyrk1b, Mrps28, Dll1, Wdr19, Pkp2, C1rl, Bcar1, Spg11, Opa1, Fbxl13, Rap1gap, Rsrc2, Erbin, Rabgef1, Bcl9l, Idh3g,
Nherf2, Erich1, Ctsb, Mul1, Sfxn4, Arfrp1, Phlpp1, Trap1, Ap1s1, Abhd17b, Naif1, Klhdc2, Zfp429, Eif3l, Shmt1, Bsdc1, Qrsl1, Vac14, Zfhx3, Fmn1, Trmt2b, Rasl11a, Igf1r, Golga7, Ms4a8a,
Slc4a3, Fbxl6, Nucks1, Ccdc78, Nphp3, Tyw3, Sowahc, Amdhd2, Phc2, Vma21, Zfyve1, Akap5, Rchy1, Snx4, Kif14, Rps26, Hcn1, Wdr4, Slc6a9, Ccser1, Wwtr1, Cyp2c37, Spata33, Spag6, Nup155,
Zfp53, Nek5, Zbed3, Rps6kb2, Slc25a14, Naa80, Vps11, Dcps, Synj2bp, Mcm2, Rbl1, Aasdhppt, Bax, Reps2, Ghitm, Foxp2, Mettl9, Ncstn, Entpd6, Tmem106a, Gm10840, Nr2f2, Ptp4a3, Cdh4, Edem1,
Cbx8, Klf4, Gcc1, Mrpl45, Trappc9, Man2b2, Sort1, Prox1, Ifngr1, Tyms, Saal1, Crebl2, Tmem62, Rab11fip5, Zer1, Lgmn, Cetn4, Mpnd, Rps28, Lmln, Fas, Rps6ka6, Rere, Polrmt, Strip1,
Ndufaf5, Cdc50a, Tfap4, Tma16, Gsn, Oxct1, Lmo4, Ica1, Syne4, Vipr2, Mrpl43, Gpatch4, Hprt1, Susd1, 2610021A01Rik, Csnk1d, Timmdc1, Borcs8, Trmt10a, Prpf3, Mageh1, Ldb1, Marchf5, Cep170b, Trappc11,
Slc44a1, Map4k4, Gapvd1, Ppp4r1, Zfp142, Prxl2c, Spcs3, Kdelr1, Nat8f4, Vgll3, Herc6, Nsd3, Ago3, Uap1, Sult1c2, Asah2, Tsc22d3, Extl3, Trpm5, Spmap2l, Wdr7, Trappc12, Ank3, Atg9b, Zfp318,
Ralgapb, Lsm14b, Trp53inp1, Nat8f1, Cox5b, Mynn, Hivep3, Smim14, Pik3c2b, Aspdh, Wdr83os, Capns1, Wdr13, N4bp2l1, Thap12, Csnk1g2, Kpna3, Myorg, Cep85l, Eya3, Aim2, Mob3b, Spring1, Crocc, Klhl25,
Serpinf2, Prpf4b, Atp1a1, Fem1c, Cyp4f16, Lmcd1, Pus7, Ddah1, H2bc4, Mios, Tmem121, Zfp398, Btbd9, Prkag1, Irf8, Cyp2c65, Ppp1r3c, Mrpl53, Tm9sf2, Acer2, Slc9a5, Gtf3c5, Eri1, Acd, Bcl2l14,
Tbce, Fgd6, Lrfn4, Gfpt1, Ankrd54, Maff, Vps25, Amer1, Mtmr1, Wdr83, Itsn2, Rcsd1, Cenpe, Rdm1, Cbll1, F2r, Abcb6, Gdf9, Vwf, Svil, Agpat2, Trappc14, Smpd1, Ufm1, Arf2,
Cav2, Stk11, Upf3a, Pole3, Tef, Bcl7a, Smc1a, Rrp9, Cidec, A730071L15Rik, Caprin2, Adamts3, Ap1s2, Cops2, Slc44a3, Ltn1, Pwp2, Mcam, Cxcl11, Tbc1d9, Grhl2, Gps1, Tmem217, Setd3, Gins2,
Sack1h, Mrps23, Rbm47, Ints13, Nrp1, Taldo1, Cbln1, Ccdc107, Hspa8, Catsperg1, Ppp6r1, Slc38a7, Trak2, Fhit, Ywhae, Disp2, Usp3, Smad4, Babam2, Stard7, Taf6, Kif13a, Mon2, Plxnd1, Wbp1,
Nr1i3, Wipf2, Znhit2, Nlrp1b, Fdxr, Gm20695, Galk2, Borcs7, Sdsl, Shisa7, Polq, Rpl38, Mfap3l, Axin2, Agtpbp1, Nr1i2, Arhgef19, Ino80, S100a16, Mphosph9, Aplf, Vwa3b, Gosr2, Aloxe3, Itga2,
Prr11, Arap1, Macrod1, Sult1b1, Ercc8, Cntrl, Ormdl1, Tdrd5, Uhmk1, Ypel5, Hif1a, Rad23b, Mto1, Chst8, Kiz, Rab11fip3, Stag2, Itih4, Ndufa5, Usp5, Lrp2bp, Rnf7, Kcnj15, Ccnd3, Spata1,
Rnf11, Timm21, Phax, D3Ertd751e, Dstn, Ccnk, Cnot10, Mbtd1, Ubr7, D2hgdh, Klf7, Snai3, Slc38a1, 1700064H15Rik, Slc22a23, Wdr35, Nlgn2, Creg1, Lasp1, Pml, Cep162, Odad1, Ncf2, Gabpb1, Rbm39,
Tmem94, Smim29, Zfp619, Ctdp1, AA986860, Tnfrsf1a, Tspyl1, Aftph, Cfh, Krtap28-13, Cd46, Rapgef1, Bop1, Kcmf1, Tamm41, Bbs9, Plcl2, Ddx54, Xrcc5, Bcr, Srsf10, Ubtd1, Atg4b, Gstm5, Rpl35a,
Trmt5, Dgkg, Sgpp1, Aasdh, Gata5, Atf6b, Coq10b, Ephx3, Efemp2, Slc13a2, Sympk, Cstf2, Sepsecs, Tomm40, Erp29, Lars1, Fhad1, Pnrc2, Tbrg4, Cdk2ap1, Zfp473, Tmub1, AI854703, Prkaa1, Gfod1,
Zfp58, Nrde2, Tmem19, Prr5, Tmem248, Lysmd1, 1810062G17Rik, Ikbkb, Gtf2h3, Caml, Tle2, Imp4, Bdp1, 2610008E11Rik, Gm826, Peds1, Chek1, Fen1, Kctd10, Dph6, Psmb1, Zfp420, Grik4, Rps15a, Utp14a,
Ntn3, Ttc14, 2010315B03Rik, Sema3c, Vwa1, Cramp1, Fem1a, Mllt10, Laptm4b, Man2b1, Rogdi, Tnfsfm13, Rad21, Slc66a2, Gstz1, Psmf1, Carnmt1, Scaf11, P2ry12, Ddx55, Fhl4, Riok3, Hipk3, Sh3yl1, Wdr46,
Zfp975, Uck2, Gpatch11, Prkce, Chordc1, Cep57l1, Mki67, Rnf220, Evi5, Ap3d1, Nek7, Tm7sf2, Tomm7, Wnk4, Arl5b, Grcc10, Prdx6, Wnt9a, Pde9a, Epo, Selenop, Phactr4, Czib, Eps8l2, Gm28778,
Tmem86b, Adamts1, Ran, Adck1, Letm2, Surf1, Tpk1, Mtrf1, Ythdc2, Msrb1, Spata2, Nutf2, Grwd1, Cand2, Hamp, Mcmbp, Dcaf8, Kin, St7, Pinlyp, Ankrd40, Evi5l, Dnajb4, Cep170, Cd55,
Cenpa, Samm50, Clptm1, Rap2c, Utp11, Mapre1, Ppp3cb, Serinc2, Zfp119a, Cobll1, Eml6, Slc1a4, Abcf3, St6galnac6, Sun2, Shoc2, Nexmif, Hnrnpul1, Tnnt1, Krabd3, Sptssb, H2ac20, Tomm5, Cluh, Otud5,
Lgalsl, Sec63, Ktn1, Ccdc157, Elp1, Slc28a1, Myrfl, Gopc, Nosip, Cep68, Dennd1b, Fnbp1, Cx3cl1, Recql5, Adgrg7, Rlim, Msh3, Cops4, Mst1r, Ndufa7, Ercc3, Rccd1, Sprr1a, Mbd4, Ctnna3,
Cdk4, Cbfa2t3, Rbms1, Zfp36l2, Ndufs7, Me3, Ntan1, Rxylt1, H2-T22, Hs3st1, Map1lc3b, Dffa, Bud31, Abcc2, Blm, Nek11, Rps20, Tanc2, Sdhaf2, Mok, Bbox1, D8Ertd738e, Cdc20b, Npat, Ccdc62,
Ncbp3, Akr1c14, Gse1, Prps1l3, Gas2, Trim11, Zmat3, Serpinc1, Mageb3, Tram1, Grk2, Stk4, Klhl28, S100a13, App, Mapt, Polr3b, Lrrc61, Ube4a, Srl, Selenos, Ssna1, Gm20403, Nxph4, Cspp1,
Tns2, Phlda3, Qprt, Pgbd5, Mamld1, Cfap410, Sart1, Echdc1, Tat, Smtn, Prpf38a, Asnsd1, Dnm1l, 9230112D13Rik, Atxn1, Atp5if1, Noxo1, Arhgef17, Aldh1b1, Rab3il1, Manf, Zfp882, Mapkap1, Fam53c, Rhoc,
Eml1, Rif1, Tspan2, Akirin2, Hectd2, Arpc4, Amotl2, Mrpl37, Eif4g3, Lpgat1, Rab2a, Cdc27, Noa1, Ckb, Pigz, Tex53, Gmppa, Akt2, Adamts10, Igsf9, Immt, Atp6v0c, Mapk3, Dcph1, Nr4a1,
Mtss2, Gm43552, Pmvk, Tox3, Crebzf, Mrm3, Tbx6, Efhd2, Epha1, Tiprl, Cmtr1, Htr6, Skic8, Zfp35, Rnf146, Cptp, Kif18b, Gins4, Trmt1, Adcy2, Wnt4, Kpnb1, Gmip, Stox1, Pdk4,
Rictor, Arhgap32, Fermt1, Exosc3, Ubap1, Gins3, Itsn1, Tectb, Ccdc137, Baiap2, Lss, Tsr3, Ighmbp2, Psmc3, Psmb2, 4933427D14Rik, Tfr2, Rasgef1b, Crim1, Tfeb, Spast, Rela, Unc13d, Map3k2, Alg10,
Mettl26, Tnip2, Ocel1, Usp36, Gmnn, Rsph3a, Cmip, Brd1, Atosa, Cenpu, Gm4952, Dnajc4, Hnrnpa2b1, Rpl14, Homer1, Ankrd13b, Farsa, Pdk1, 2310034G01Rik, Kifap3, Celsr1, Armc2, Cwc22, Cep152, Ylpm1,
Gpat4, Trmt2a, Zkscan14, Commd9, Mapkapk5, Ap2b1, Exoc7, Nup214, Znhit6, Mrpl52, Fignl1, Kctd9, Cacng2, Samd8, Cpped1, Mrpl4, Kctd20, Rassf5, Map3k10, Nfyb, Cdc42bpa, Zfp384, Micos10, Coq2, Otub2,
Ttc28, Tmem63b, Ypel2, Snrpg, Rdh11, Cnppd1, Sun3, Psmg1, Pkm, Rmi1, Adh1, Dlx4, Slc48a1, Siah2, H3-3a, Eif3k, Vma22, Gnaq, Ttc17, Clstn1, Rps4x, Ptpn11, Dhrs11, Mafb, Rab11fip2,
BC016579, Tpm3, Fyn, Stard3, Vps35, Eif4ebp2, Gtse1, Ndufs1, Fv1, Cbfa2t2, Nek2, Inpp5f, Dnmt1, Dyrk4, Crk, B4galnt3, Aqp11, Cyp4f17, Gfus, Katna1, Fut8, Ublcp1, Usf2, Hbp1, Spred1,
Zfp959, Lims2, Pfdn6, Gadd45g, H1f4, Zbtb7c, Ccnq, Nrep, Fxyd3, Ammecr1, Gm6899, Vhl, Rhbdd1, Cox7a2, Helb, Zcchc2, Esam, Zfp524, Cers6, Adrb3, Snrpd2, Cyfip1, Tmem256, Hdhd2, Ercc6l2,
Ark2c, Hsp90aa1, Sack1f, B3galt6, Maip1, Ap1m2, Ctbp2, Plrg1, Nmrk1, Kalrn, Mylk, Iqgap2, Tbc1d20, Muc1, Cmtr2, Arhgap23, Csnk2a2, Esrra, Mtss1, Dennd3, Qng1, 4933424G06Rik, Ccdc61, Rplp0, Rexo4,
Cdkn2b, Fth1, Mif4gd, Bambi, Cdh1, Med19, Dbnl, Ube2a, Bin3, Las1l, Zbtb35, Gpr151, Fars2, Nkd1, Rsf1, Dnajc11, Alcam, Kdsr, Surf6, Kdm4d, Zfp758, Elmo2, Ddx52, Rdh16f1, Prelid2,
Psmd13, Taf15, Nbea, R3hdm1, Tmem154, Trim39, Patz1, Hexd, Tmem125, Hsf4, Pdgfra, Fbxo4, Ccndbp1, Ptprk, Tlcd3a, Cstf3, Nsf, Brpf1, Cnnm4, Ssr2, Tbc1d19, Dync1li2, B4galt5, Map1lc3a, Mef2c,
Diras1, Rrm2, Elac2, Wdr11, Dbndd2, Sh3bp1, Kcnb1, Ctf1, Slc2a1, Mrps17, Arhgap26, Eps15l1, Lclat1, Zfp553, Mroh2a, Slx9, Rbp4, Mogat2, Zfp871, Ap3m1, Cdkn1b, Bmal2, Zc3h13, Fgfrl1, Wdr54,
Zbed6, Sema3b, Zbtb33, Slc68a1, Fbxw11, Styxl1, Pds5a, Aplp1, Stk17b, Sox12, Ecpas, Fam151b, Il1r1, Cyp2a12, Ctdnep1, Ckap2, Hnrnph2, Efcab14, Atg10, Egln2, Ttc27, Fh1, Gprin1, Abcf1, Swi5,
Hmgxb4, Apoh, Pten, Tc2n, Glb1l2, Sbf1, Ttc1, Bag5, Mideas, Glrx3, Tcta, Ttc39c, Ppm1b, Mob3a, Bms1, Mkrn3, Bub1b, Dolk, Nol3, Taf10, Fam110a, Lef1, Eef2k, Sgms2, Lrp8,
Espn, Prss8, Sema6d, Zfp760, Cutal, Ace, Fam187b, Trdmt1, B930094E09Rik, Acox3, Kdm4c, Bicd2, Slc29a2, Srbd1, Crot, Mmadhc, Arhgap22, Slc45a3, Slc27a5, Sbno1, Srfbp1, Traf6, Fbxw5, Magi3, Tph2,
Foxc1, G3bp1, Nup42, Apaf1, 9130213A22Rik, Psenen, Atp6v1h, Mapk6, Uckl1, Mkx, Grk6, Rnf43, Ccdc159, Tmx4, Dph5, Impa1, Zfp697, Cyp2d9, Lrrc1, Tnfaip8l1, Elac1, Anks6, Dpm1, Svop, Taf12,
Qki, Ppp1r12a, Prr3, Pi4ka, Btf3, Ache, Gjc3, Prune1, Ndufs5, Rnf6, Clptm1l, Dapk1, Zscan12, Ipo11, Necab3, Fibp, Zfp229, Ntaq1, Stam, Elovl7, Osr2, Fam47e, Prpsap1, Tnrc6c, Slc13a4,
Eef1b2, Oas2, Polr3e, Mapkapk3, Blmh, Rhobtb1, Ttc5, Zfp354a, Ndufa3, Arl6ip1, Rev1, Extl2, Tedc1, Morn2, Zbtb40, Ptma, Csnk2a1, Dusp23, Mrpl41, Mmaa, Nim1k, Dalrd3, Smc2, Rnf167, Ifrd2,
Rexo1, Alg9, Tmub2, Pkn1, Ndufa1, Zbtb39, Pcna, Cox20, Pcbp2, Pex26, Rhot1, Pak1ip1, Lpcat1, Phf14, Ttll8, Actr1a, Tcp11l2, Pla2g2e, Sys1, Tmem131, Uimc1, Bri3, Slc35e3, Oxsr1, Dnah6,
Them6, Gm16485, Srsf2, Mtnd2, Nfkbiz, Pgm2, Fam120a, Prpf4, Pde8a, Esyt1, Bnip3, Galnt10, Tmem129, Col1a1, Iqck, Pfn2, Or8h10, Gm9903, Zfp202, Ppan, L2hgdh, Crybg2, Marveld1, Dlgap4, Pm20d2,
Neil2, Oxsm, Maged2, Ufsp2, Tfg, Wdr25, Pex10, Mtg2, Adamts14, Mettl22, Gpr155, Snurf, Nlrx1, Mtres1, Rft1, Dnali1, Arg1, Hcfc2, Skap2, Acly, Spindoc, Gpr68, Polr1has, Srm, Mlf2,
Tomm70a, Klc2, Jtb, Slc7a2, Meis2, Stxbp2, 2700049A03Rik, Erich2, Tmem183a, Gatm, Bin1, Zfp39, Alg8, Abcg5, Eef1akmt3, Errfi1, Adat2, Ap2a2, Abca5, Cyp39a1, Zfp950, Phldb3, Gal3st1, Zcchc4, Akap7,
Tmem25, Tmem128, Zfp948, Fanci, Dab2ip, Jakmip1, Tsnaxip1, Agps, Zfp819, Trmt13, Sorcs2, Klhl9, Golga5, Aars1, Guf1, Rad54b, Slx4, Plekhm1, Dpp7, Zfp444, Plekha8, Aldh4a1, Setbp1, Yae1d1, Cda,
Rb1cc1, Ints4, Ppp4r3a, Gtf3c3, Gorasp1, Fam219b, Rdh16f2, Ift22, Bivm, Tmem69, Mrpl58, Inafm1, Zcchc10, Vrk3, Actn1, Pabir1, Wdfy2, Ttpal, Helq, Elp2, Men1, Pdia5, Mgat2, Zfp85, Aifm1,
Pot1a, Kbtbd13, Gpr84, Igfals, Scrn3, Ttll5, Ifit2, Lypla1, Selenon, Drc2, Cyp2c66, Kif15, Elfn1, Lad1, E4f1, Acot8, Zbtb25, Srsf7, Dnajc8, Wwp2, Zfx, Nr1d2, Sppl3, Ints2, Nedd1,
Cinp, Asl, Calr, Gm26965, Rbis, Uox, Ccdc150, Aig1, Usp42, Prdm1, Gm17402, Klhl2, Dynlrb1, Acsm3, Afg1l, Srrt, Nfat5, Gsta4, Tsnax, Zfp644, Sycp2l, Mt1, Paxbp1, Gm3336, Dennd10,
Tmem184b, H2ac22, Ywhaz, Saxo5, Arpc5l, Sack1g, Gata3un, Tusc3, Oaf, Itprip, Zfp748, H1f1, Rpusd2, Pthlh, Aph1b, Lima1, Upf3b, Osbpl6, Nrbp2, Rfxap, Clec4a2, Zfp580, Tmem242, Bzw2, Znrd2,
Nip7, Zc3h10, Rpl24, Fbxl3, Fmo5, Lin7b, Cdiptos, Pdgfc, Nr1h4, Slf1, Nploc4, Prkd2, Mcm4, Plpp1, Tex14, Gls, Nlk, Tmem59, Rnf166, Rab43, Cdo1, Zc3h11a, Pnck, Ap5b1, Gemin7,
Slc17a2, Tnpo2, Tmtc4, Slc2a13, Klhdc1, Zfr2, Kcnh3, Aga, Eif1ad, Dram2, Pgls, Ythdf2, Uggt2, Gmpr, Churc1, Tcea3, Nedd4, Fam221b, Cwc27, Plpp5, Per1, Mup11, Marchf7, Mzt2, Fem1b,
Entpd8, Gm28036, Atxn7l2, Hdac5, Svip, Fkbp2, H2ac11, Atp6v1a, Rbm14, Ift46, Mrrf, Slc25a12, Tprg1l, Clk4, Atp1b2, Cfap298, Usp39, Vps4b, Zfp385c, Atp6v0d2, Dsn1, Fbxl9, Cdc42ep2, Dkkl1, Foxn2,
Cdc34, Dact3, Zfp120, Lrrc58, Tmem54, Nfe2l3, Ccdc174, S100pbp, Uba6, Ncbp2, Zfp706, Cttnbp2, Trim44, Grm2, Pik3r1, Smdt1, Fgfbp3, Fstl3, Kcns2, Tax1bp1, Ezh2, Ccdc77, Gmcl1, Tagap1, Egfr,
Aldh18a1, Zc4h2, Acbd3, Lzts3, Uqcrb, Rbm18, Clic4, Rpl5, P2rx3, Rtp3, Slc22a21, Tfb2m, Tigd3, Gdi1, Fbxw4, Etnk2, Cdt1, Eci1, Ciapin1, Pigm, Fat1, Ccdc171, Rbx1, Dhx37, Set,
Srebf1, Ube2m, Zc3h18, Tcaf2, Ube2e1, Nudc, Cep120, Ppp1r1a, Ehbp1, Gcsam, Ldhd, Habp4, Elapor2, H6pd, Dhrs9, Ints5, Cfap119, Snx25, Gm26596, Trib3, Oscp1, Mrps12, Supt3, Fpgt, Ca3,
Git2, Psmd6, Sdhc, Sptan1, Fbxo22, Fsip1, Acmsd, Mstn, Slc25a17, Rerg, Mrpl49, Rap1gds1, Slc16a3, Gpx2, Dmxl2, Rab14, Idh3b, Brwd1, Wtip, Tgds, Trim2, Stx4a, Echs1, Ing5, Utp18
